Organism: Homo sapiens
Source: DSigDB
Evidence: PubChem bioassay activity

Targets (2):
- AR (androgen receptor): Ratio Potency (uM) 4.35664 uM
- NR3C1 (nuclear receptor subfamily 3 group C member 1)

Compound: DINONYL PHTHALATE
